# positive regulation of gluconeogenesis

Organism: Gallus gallus
Source: Gene Ontology annotations
Aspect: biological process
Evidence codes: IBA biological aspect of ancestor; IEA electronic annotation; ISS sequence or structural similarity; TAS traceable author statement

Any process that activates or increases the frequency, rate or extent of gluconeogenesis.

Genes annotated directly (10):
- ARPP19 (cAMP regulated phosphoprotein 19): involved in, ISS
- CTDSPL2 (CTD small phosphatase like 2): involved in, IEA; ISS
- DDB1 (damage specific DNA binding protein 1): involved in, IEA
- FOXO1 (forkhead box O1): involved in, IBA; IEA
- GCG (glucagon): involved in, IBA
- PCK1 (phosphoenolpyruvate carboxykinase 1): involved in, TAS PMID:2918403; TAS PMID:7275964; IEA
- PCK2 (phosphoenolpyruvate carboxykinase 2, mitochondrial): involved in, TAS PMID:7275964; IEA
- PRKAG1 (protein kinase AMP-activated non-catalytic subunit gamma 1): involved in, IBA
- PRKAG2 (protein kinase AMP-activated non-catalytic subunit gamma 2): involved in, IBA
- SIRT1 (sirtuin 1): involved in, IEA

Identifier: GO:0045722
Synonyms: up regulation of gluconeogenesis; up-regulation of gluconeogenesis; upregulation of gluconeogenesis
Parent terms: is a regulation of gluconeogenesis; is a positive regulation of biosynthetic process; is a positive regulation of glucose metabolic process
Regulates: positively regulates gluconeogenesis
